Idiopathic ventricular fibrillation, non Brugada type ORPHA:228140
Homo sapiens, Enrichr library Orphanet Augmented 2021

Set type: genes associated with a disease
Resource: http://www.orphadata.org/

Genes (102):
- ABCG4 (ATP binding cassette subfamily G member 4)
- ABI2 (abl interactor 2)
- ACTN2 (actinin alpha 2)
- ADCY8 (adenylate cyclase 8)
- ADCYAP1R1 (ADCYAP receptor type I)
- ADGRB3 (adhesion G protein-coupled receptor B3)
- ANK2 (ankyrin 2)
- ASTN1 (astrotactin 1)
- ATCAY (ATCAY kinesin light chain interacting caytaxin)
- ATP1A2 (ATPase Na+/K+ transporting subunit alpha 2)
- ATP1B2 (ATPase Na+/K+ transporting subunit beta 2)
- ATRNL1 (attractin like 1)
- CACNA1B (calcium voltage-gated channel subunit alpha1 B)
- CACNG7 (calcium voltage-gated channel auxiliary subunit gamma 7)
- CADM2 (cell adhesion molecule 2)
- CADPS (calcium dependent secretion activator)
- CDH22 (cadherin 22)
- CELF4 (CUGBP Elav-like family member 4)
- CELF5 (CUGBP Elav-like family member 5)
- CLVS2 (clavesin 2)
- CNTN2 (contactin 2)
- CPT1C (carnitine palmitoyltransferase 1C)
- CSRNP3 (cysteine and serine rich nuclear protein 3)
- CTNNA2 (catenin alpha 2)
- DCLK1 (doublecortin like kinase 1)
- DENND2A (DENN domain containing 2A)
- DPP6 (dipeptidyl peptidase like 6)
- DPYSL5 (dihydropyrimidinase like 5)
- DUSP26 (dual specificity phosphatase 26)
- DYNC1I1 (dynein cytoplasmic 1 intermediate chain 1)
- EFR3B (EFR3 homolog B)
- ELAVL3 (ELAV like RNA binding protein 3)
- ERC2 (ELKS/RAB6-interacting/CAST family member 2)
- FAM124A (family with sequence similarity 124 member A)
- FAT3 (FAT atypical cadherin 3)
- FGF12 (fibroblast growth factor 12)
- GABBR2 (gamma-aminobutyric acid type B receptor subunit 2)
- GAL3ST3 (galactose-3-O-sulfotransferase 3)
- GALNT17 (polypeptide N-acetylgalactosaminyltransferase 17)
- GAP43 (growth associated protein 43)
- GDAP1L1 (ganglioside induced differentiation associated protein 1 like 1)
- GPR173 (G protein-coupled receptor 173)
- GRIA4 (glutamate ionotropic receptor AMPA type subunit 4)
- GRID2 (glutamate ionotropic receptor delta type subunit 2)
- GRM3 (glutamate metabotropic receptor 3)
- INSYN1 (inhibitory synaptic factor 1)
- KCNC1 (potassium voltage-gated channel subfamily C member 1)
- KCNQ2 (potassium voltage-gated channel subfamily Q member 2)
- KCTD8 (potassium channel tetramerization domain containing 8)
- KIF1A (kinesin family member 1A)
- LHFPL4 (LHFPL tetraspan subfamily member 4)
- LRRTM1 (leucine rich repeat transmembrane neuronal 1)
- MAGI2 (membrane associated guanylate kinase, WW and PDZ domain containing 2)
- MAP1B (microtubule associated protein 1B)
- MAPK4 (mitogen-activated protein kinase 4)
- NCAM1 (neural cell adhesion molecule 1)
- NCAN (neurocan)
- NDRG4 (NDRG family member 4)
- NLGN1 (neuroligin 1)
- NOVA1 (NOVA alternative splicing regulator 1)
- NOVA2 (NOVA alternative splicing regulator 2)
- NRXN1 (neurexin 1)
- OPCML (opioid binding protein/cell adhesion molecule like)
- PAK3 (p21 (RAC1) activated kinase 3)
- PAK5 (p21 (RAC1) activated kinase 5)
- PLPPR5 (phospholipid phosphatase related 5)
- PNMA2 (PNMA family member 2)
- PNMA8A (PNMA family member 8A)
- PTPN5 (protein tyrosine phosphatase non-receptor type 5)
- PURG (purine rich element binding protein G)
- RBFOX1 (RNA binding fox-1 homolog 1)
- REEP2 (receptor accessory protein 2)
- RIMS2 (regulating synaptic membrane exocytosis 2)
- RND2 (Rho family GTPase 2)
- RUNX1T1 (RUNX1 partner transcriptional co-repressor 1)
- SCN3B (sodium voltage-gated channel beta subunit 3)
- SCN5A (sodium voltage-gated channel alpha subunit 5)
- SERTM1 (serine rich and transmembrane domain containing 1)
- SLC35F1 (solute carrier family 35 member F1)
- SLC8A2 (solute carrier family 8 member A2)
- SNAP91 (synaptosome associated protein 91)
- SORCS1 (sortilin related VPS10 domain containing receptor 1)
- SPHKAP (SPHK1 interactor, AKAP domain containing)
- SRRM4 (serine/arginine repetitive matrix 4)
- ST8SIA3 (ST8 alpha-N-acetyl-neuraminide alpha-2,8-sialyltransferase 3)
- SULT4A1 (sulfotransferase family 4A member 1)
- SYNPR (synaptoporin)
- SYT14 (synaptotagmin 14)
- TCEAL2 (transcription elongation factor A like 2)
- TCEAL5 (transcription elongation factor A like 5)
- TCEAL7 (transcription elongation factor A like 7)
- TMEM108 (transmembrane protein 108)
- TMEM132B (transmembrane protein 132B)
- TMEM151B (transmembrane protein 151B)
- TMEM179 (transmembrane protein 179)
- TMEM35A (transmembrane protein 35A)
- TRPM3 (transient receptor potential cation channel subfamily M member 3)
- UNC13A (unc-13 homolog A)
- UNC5D (unc-5 netrin receptor D)
- UNC79 (unc-79 subunit of NALCN channel complex)
- ZDHHC22 (zDHHC palmitoyltransferase 22)
- ZNF536 (zinc finger protein 536)
